NEUROG3 (neurogenin 3)
Homo sapiens, GTRD 20.06

Method: at least one ChIP-seq meta-cluster of the factor in the promoter, -1000 to +100 bp from the transcription start site

Bound genes (28):
AC008914.1 AC009403.2 AC142472.1 CENPU DELE1 DHRS4-AS1 DUSP12 ENSG00000261071 HEXIM1 HOXA-AS3 IRF2BP2 KATNBL1 LOC124900193 MAST4 MIR4512 NOL7 POLK PTPN2 PURA RAB5IF RBM33 RBM33-DT RNVU1-19 RNVU1-22 RPL36
SNAPC5 SUMF2 TMX1
